# copper chaperone activity

Organism: Candidozyma auris
Source: Gene Ontology annotations
Aspect: molecular function
Evidence codes: IEA electronic annotation

Directly binding to and delivering copper ions to a target protein.

Genes annotated directly (2):
- B9J08_004512: enables, IEA
- B9J08_003869: enables, IEA

Identifier: GO:0016531
Synonyms: copper carrier activity
Parent terms: is a metallochaperone activity
